# RIS

Organism: Caenorhabditis elegans
Source: Alliance of Genome Resources curated wild-type expression

Neuron class of one ring interneuron.

Genes expressed here (54):
- alr-1 (Homeobox ARX homolog alr-1): (Nematoda Life Stage, in situ reporter) PMID:16055504; (Nematoda Life Stage, immunohistochemistry) PMID:15790968
- aptf-1 (Transcription factor aptf-1): (Nematoda Life Stage, in situ reporter) PMID:24184105
- C10C6.7 (uncharacterized protein): (Nematoda Life Stage, in situ reporter) PMID:26949257
- C15C8.4 (Alpha-2-macroglobulin RAP C-terminal domain-containing protein): (Nematoda Life Stage, in situ reporter) PMID:33378642; (Nematoda Life Stage, in situ reporter) PMID:24098140
- cam-1 (Tyrosine-protein kinase receptor cam-1): (Nematoda Life Stage, in situ reporter) PMID:10556063
- ceh-100 (Homeobox domain-containing protein): (L4 larva Ce, expression assay) PMID:32814896
- ceh-21 (Homeobox protein ceh-21): (L4 larva Ce, in situ reporter) PMID:32814896
- ceh-30 (Homeobox protein ceh-30): (L4 larva Ce, in situ reporter) PMID:32814896
- ceh-38 (Homeobox protein ceh-38;One cut domain family member): (L4 larva Ce, in situ reporter) PMID:32814896
- ceh-39 (Homeobox protein ceh-39): (L4 larva Ce, in situ reporter) PMID:32814896
- ceh-41 (Homeobox domain-containing protein): (L4 larva Ce, in situ reporter) PMID:32814896
- ceh-44 (Homeobox protein cut-like ceh-44): (L4 larva Ce, expression assay) PMID:32814896
- ceh-48 (One cut domain family member): (L4 larva Ce, in situ reporter) PMID:32814896
- ceh-58 (Homeobox domain-containing protein): (L4 larva Ce, expression assay) PMID:32814896
- ceh-74 (Homeobox domain-containing protein): (L4 larva Ce, in situ reporter) PMID:32814896
- ceh-82 (Homeobox domain-containing protein): (L4 larva Ce, in situ reporter) PMID:32814896
- ceh-88 (Homeobox domain-containing protein): (L4 larva Ce, in situ reporter) PMID:32814896
- ceh-89 (Homeodomain-only protein): (L4 larva Ce, expression assay) PMID:32814896
- ckr-1 (G-protein coupled receptors family 1 profile domain-containing protein): (Nematoda Life Stage, in situ reporter) PMID:35139370; (Nematoda Life Stage, in situ reporter) PMID:34766905
- dop-1 (Dopamine receptor 1): (Nematoda Life Stage, in situ reporter) PMID:14568548
- efn-2 (Ephrin RBD domain-containing protein): (Nematoda Life Stage, in situ reporter) PMID:23979582
- exc-7 (RRM domain-containing protein): (newly molted young adult hermaphrodite Ce, expression assay) PMID:32550450
- flp-11 (SPLDEEDFAPESPLQ-amide): (Nematoda Life Stage, in situ reporter) PMID:26949257
- glr-1 (Glutamate receptor 1): (Nematoda Life Stage, in situ reporter) PMID:14568548; (Nematoda Life Stage, in situ reporter) PMID:33378642; 1 more
- hst-3.1 (Sulfotransferase domain-containing protein): (Nematoda Life Stage, in situ reporter) PMID:23451335
- ins-10 (INSulin related): (Nematoda Life Stage, in situ reporter) PMID:24806678
- inx-6 (Innexin-6): (Nematoda Life Stage, in situ reporter) PMID:19621339
- inx-7 (Innexin;Innexin-7): (Nematoda Life Stage, in situ reporter) PMID:19621339
- irx-1 (Putative iroquois-class homeodomain protein irx-1): (L4 larva Ce, in situ reporter) PMID:32814896
- lim-6 (LIM/homeobox protein lim-6): (L4 larva Ce, in situ reporter) PMID:32814896; (Nematoda Life Stage, in situ reporter) PMID:10068647; 1 more
- lin-41 (Protein lin-41): (Nematoda Life Stage, expression assay) PMID:35622497
- nhr-67 (Nuclear hormone receptor family member nhr-67): (Nematoda Life Stage, in situ reporter) PMID:19641012
- nlp-15 (Neuropeptide-Like Protein): (Nematoda Life Stage, in situ reporter) PMID:33044108
- nlp-58 (Neuropeptide-Like Protein): (Nematoda Life Stage, in situ reporter) PMID:33945998
- nlr-1 (Neurexin like receptor 1): (Nematoda Life Stage, in situ reporter) PMID:21055481
- nmr-1 (LITAF domain-containing protein): (Nematoda Life Stage, in situ reporter) PMID:33378642
- ocr-2 (Ion transport domain-containing protein): (Nematoda Life Stage, in situ reporter) PMID:33378642
- pbo-5 (Proton-gated ion channel subunit pbo-5): (Nematoda Life Stage, in situ reporter) PMID:18191228
- pdf-2 (Pigment dispersing factor homolog pdf-2): (Nematoda Life Stage, in situ reporter) PMID:19686386
- ser-4 (G-protein coupled receptors family 1 profile domain-containing protein): (Nematoda Life Stage, in situ reporter) PMID:14568548; (Nematoda Life Stage, in situ reporter) PMID:35254908
- snf-11 (Transporter): (Nematoda Life Stage, in situ reporter) PMID:16641366; (Nematoda Life Stage, in situ reporter) PMID:15542610; 1 more
- sng-1 (Synaptogyrin homolog 1): (Nematoda Life Stage, in situ reporter) PMID:21689733
- srab-20 (Serpentine Receptor, class AB (Class A-like)): (Nematoda Life Stage, in situ reporter) PMID:33378642
- srd-32 (Serpentine receptor class delta-32): (Nematoda Life Stage, in situ reporter) PMID:29293491
- srg-14 (Serpentine receptor class gamma-14): (Nematoda Life Stage, in situ reporter) PMID:29293491
- syg-1 (Ig-like domain-containing protein;Synaptogenesis protein syg-1): (Nematoda Life Stage, in situ reporter) PMID:19341471
- tax-6 (Serine/threonine-protein phosphatase 2B catalytic subunit): (Nematoda Life Stage, in situ reporter) PMID:11879652
- twk-40 (Potassium channel domain-containing protein): (Nematoda Life Stage, in situ reporter) PMID:35482723
- unc-25 (Glutamate decarboxylase;Glutamate decarboxylase 1): (Nematoda Life Stage, expression assay) PMID:27740909; (Nematoda Life Stage, expression assay) PMID:8332190; 2 more
- unc-46 (Lysosome-associated membrane glycoprotein 5): (Nematoda Life Stage, in situ reporter) PMID:27740909; (Nematoda Life Stage, in situ reporter) PMID:33378642
- unc-47 (Vesicular GABA transporter): (Nematoda Life Stage, in situ reporter) PMID:9349821; (Nematoda Life Stage, in situ reporter) PMID:14568548; 2 more
- unc-80 (Protein unc-80): (Nematoda Life Stage, in situ reporter) PMID:35482723
- unc-9 (Innexin;Innexin unc-9): (Nematoda Life Stage, in situ reporter) PMID:19621339
- zig-5 (Zwei Ig domain protein zig-5): (Nematoda Life Stage, in situ reporter) PMID:14568548

Identifier: WBbt:0005045
Parent terms: is a interneuron; is a GABAergic neuron; is a head neuron; is a nerve ring neuron; is a embryonic cell; part of ventral ganglion (post)
